Myeloid cells, Kidney
Mus musculus, singleCellBase

Subtypes: Monocytes/macrophages
Papers: Single cell transcriptomics of Mouse kidney transplants reveals a myeloid cell pathway for transplant rejection
Tissue: Kidney

Markers, PMID 32970632 (8):
Cenbbb, Cst3, Cybb, Gngt2, H2-Aa, Ifrp3, Lso1, Lyz2
